retinitis pigmentosa 3
Danio rerio, Alliance of Genome Resources disease annotations

A retinitis pigmentosa that has material basis in mutation in the RPGR gene on chromosome Xp11.

Identifier: DOID:0110414
Synonyms: choroidoretinal degeneration with retinal reflex in heterozygous women; Progressive retinal atrophy, X-linked, type 1; Progressive retinal atrophy, X-linked, type 2; retinitis pigmentosa 15; RP15; RP3
Parent terms: is a X-linked monogenic disease; is a retinitis pigmentosa
Evidence codes: IEA electronic annotation; TAS traceable author statement

Associated genes (4):
- rpgrip1l (RPGRIP1 like): implicated via orthology, IEA based on RPGRIP1L (Hsa)
- rpgrb (retinitis pigmentosa GTPase regulator b): implicated via orthology, IEA based on RPGR (Hsa), Rpgr (Mmu)
- rpgra (retinitis pigmentosa GTPase regulator a): implicated, TAS (zf4007) PMID:41288322 | implicated via orthology, IEA based on RPGR (Hsa), Rpgr (Mmu)
- iqcb1 (IQ motif containing B1): implicated via orthology, IEA based on IQCB1 (Hsa)
